MYF5 (myogenic factor 5)
Homo sapiens, ChEA3, GTEx co-expression library

Content: the 300 genes whose expression follows the factor's most closely across GTEx samples

Co-expressed genes (300):
STAC3, KLHL41, MYOZ1, JSRP1, CACNG6, RYR1, TMOD4, DUSP13B, RAPSN, TRIM72, FHL3, POPDC3, LINC01372, ANKRD23, MAPK12, LBX1, TRDN, MYBPC1, TNNC2, PYGM, CACNA1S, MYL1, CHRNB1, CASQ1, KLHL40,
TNNI2, RAD23A, CACNG1, USP13, MYF6, DUSP29, RPUSD4, SMTNL2, BIN1, HJV, ENO3, CUTC, TNNT3, TMEM38A, KCNA7, SLN, ANKRD39, PRECSIT, AMPD1, MYPN, SIX4, UTP11, NEB, CKM, DCAF6,
OPTN, LMOD3, ADSL, MYL11, ASB16, BEST3, SMTNL1, ASB8, MYOT, PGPEP1L, KCNJ11, CAV3, YIPF7, TNNT1, TTN, PROB1, NRAP, TNNI1, JPH1, P2RX6, CAPN3, RNF123, MYBPC2, TRIM54, PGM1,
ART1, CAVIN4, SH3BGR, OBSCN, PAX7, CLTCL1, PPP1R27, ASB5, MAFA, SIX1, LINGO4, TXLNB, PRKCQ, SYPL2, C10orf71, CACNB1, PHKG1, CHRNA10, CAND2, LINC01563, BTBD1, CAP2, PFKM, RTN2, SCN4A,
FEM1A, CYB5R1, TAF12-DT, MACROD1, PHTF2, KPNA3, XIRP2, PDLIM3, MYOG, PCNT, IDI2, SRPK3, UBAC1, MYO18B, TPM3, FXR1, SPTB, ATP1B4, POPDC1-AS1, KLHL30, UCP3, KLHL34, ASB2, PACSIN3, RPL3L,
PLCD4, UBE2D4, EGLN1, CMYA5, KPNA1, CCDC43, PTGES3L, LRRC2, TEAD4, DNASE1L1, NT5C1A, COQ8A, DUSP26, EYA4, IP6K3, MYO18A, ADSS1, MNAT1, USO1, ASB12, RAB12, YBX3, ASB10, PHKA1, CDNF,
MYADML2, MYLK2, CHRND, UBR3, ATP2A1, CUL5, SLC36A2, APOBEC2, CLCN1, PRSS56, VGLL2, LINC02308, KPNA4, AIMP2, CUL4A, PRKAG3, LRRC30, ABLIM2, LRRC20, CA3, RBM24, PYGO1, SLC29A2, MRLN, UBE2G1,
TMEM11, MTLN, SLC8A3, MYOZ3, ACTA1, KEAP1, PDCD2L, TMEM233, ACVR2B-AS1, ECPAS, ITIH6, KBTBD12, PCBD2, MSS51, RASA4B, PDE4DIP, STK25, MRPL14, LRRC38, TRIM52-AS1, ZYG11B, C19orf47, LINC01996, GNPAT, NFE2L1,
CFAP61, SCHIP1, LRRC47, ALPK3, HIF1AN, NEU3, LINC02541, PPDPFL, RGS9BP, KLHL33, TRPT1, EMC6, TMEM38B, HYAL4, RWDD2B, CCDC28B, SAMM50, UBE3A, GYS1, TCEA3, MYOD1, ART3, NAA50, RPP25L, RPP14,
PRKAR2A, NIPSNAP2, C22orf39, BCL2L13, CTDNEP1, CNBP, MIR1-1HG, SGCA, MAMSTR, TRIM63, PKIA, CACNA2D1, SEMA6C, RASA4, FKBP3, ENDOG, ANO5, EIF2B3, PITX2, GAMT, FBP2, PRKAB2, PITX3, OSBPL6, CLIP1,
PSMC1, ILRUN, PVRIG, MYL6B, CHRNG, CIROZ, FTCDNL1, PHKB, GMPR, KLHL38, HEXIM2, PSMD7, NAA30, DDIT4L, RAI1-AS1, PPP1R3A, TGFB2-AS1, USP38, LINP1, AGL, PRRT3-AS1, SMYD1, PLPP7, E2F6, BRF2,
HOXC10, LRRC66, TBX15, ZC3HC1, LRRC39, EIF4E2, VHRT, CHMP1B, EPM2A, GRSF1, PREP, MYH2, SMIM2-IT1, CLIC5, ZNF106, UNC45B, SNORA31B, TBX1, SYNC, SAR1B, STYXL2, USF3, PRKAA2, PLAA, ASB11
